Set: CBX1
Species: Homo sapiens
Database: Harmonizome dataset Pathway Commons Protein-Protein Interactions
Description: chromobox homolog 1. This gene encodes a highly conserved nonhistone protein, which is a member of the heterochromatin protein family . The protein is enriched in the heterochromatin and associated with centromeres. The protein has a single N-terminal chromodomain which can bind to histone proteins via methylated lysine residues, and a C-terminal chromo shadow-domain (CSD) which is responsible for the homodimerization and interaction with a number of chromatin-associated nonhistone proteins. The protein may play an important role in the epigenetic control of chromatin structure and gene expression. Several related pseudogenes are located on chromosomes 1, 3, and X. Multiple alternatively spliced variants, encoding the same protein, have been identified. [provided by RefSeq, Jul 2008] (NCBI Entrez Gene Database, 10951)
Link: http://www.ncbi.nlm.nih.gov/gene/10951
Set type: interacting protein
Association: protein-protein associations from low-throughput or high-throughput protein-protein interaction data
Measurement: association by data aggregation

Genes (269):
RUNX1, HDAC1, ZNF283, TUT4, H1-2, SMG6, MAP7D3, ZNF460, GNAI3, IPO4, H4C6, AHDC1, PPP2CA, BCL7A, PRKN, XRCC6, SSBP2, IPO8, ACP2, TRIM39, RIF1, XRCC5, RPL12, POGZ, MACROH2A1,
ZNF45, ZNF688, ANKHD1, H2AB1, ZNF585B, ZNF280D, KMT5B, ZNF829, CHAF1B, YEATS4, SUZ12, SHLD1, SENP7, ASXL2, H1-1, SMAD2, TDP1, DNMT3B, RNF2, TCF12, SUPT16H, FLOT2, ANKRD17, RTN4RL2, VHL,
KPNA2, RB1, KPNA4, ZNF324, DTNA, SMARCA5, HNRNPA1, ZNF227, ZNF764, POTEE, ZNF585A, ZNF747, SHLD2, CSNK2A1, MECP2, LGALS3BP, ALPP, IPO5, ATE1, RUNX1T1, H2AZ2, DEK, ZFP82, MAU2, VTN,
STOM, TRIM33, PSME3, PMF1, RCN2, ADNP, LBR, AURKB, RBBP7, ALDH3A2, CALU, RAB1A, TCF4, NR2F6, PPP2CB, ZNF518A, CHD1L, MAD2L2, H2AC7, FOXK2, GNAI1, RCC1, OGT, ZMYM4, MYOD1,
SSBP4, ZNF195, ZNF552, NSL1, BAP1, FOLR1, TAL1, ZFP1, CBX3, RBBP4, PPM1G, ASXL1, SUMO1, SKIL, H3C2, FMN1, ZNF773, TRIM28, MIS12, SMARCE1, ANAPC7, PPP2R5A, LYL1, ZNF462, FAT1,
EIF5B, BAZ2A, ZNF8, NLN, ZNF625, DSG2, DNMT3A, ACTL6A, NRF1, BANF1, UCHL1, CCDC148, CALM1, NIPBL, CHD5, ARL5A, ZNF689, GNAI2, CSNK1A1L, AHCYL2, TIMM50, PHF14, YAF2, SMARCA2, HAT1,
WIZ, H3-3A, RBMX, C2orf69, HNRNPH1, BARD1, H1-4, TMOD3, GNG12, CBFA2T2, KDM1B, SIRT7, ZNF724, EMSY, PGAM5, ZNF569, UBE2O, SUMO2, GTF2I, HNRNPA1L2, RLF, ADNP2, ZNF620, SACK1B, DNMT1,
ACTA1, CBX8, ZNF16, HNRNPK, KMT5C, ZNF483, USP17L28, HCFC1, LDB1, ZNF324B, H3-4, KLF11, ZNF302, BAZ1B, ZNF670, ZNF649, DDX21, ZNF264, SGO1, GNB2, SAP30, RPL26, RSF1, H2AC4, RUVBL1,
DSN1, ALDH18A1, INTS1, PRKACA, USP17L7, H2BC7, USP17L2, CHD3, PCNA, SUV39H2, ZNF568, PIM1, KPNA3, MKI67, SP100, CDYL, FOXK1, MBD3, PPP2R5E, SSBP3, RPL26L1, CHAMP1, ZNF566, SET, FLOT1,
NINL, ZNF644, PBRM1, H2AX, EHMT1, SUV39H1, RPL5, HSPA6, SSH1, UBC, PARP1, HP1BP3, TRIM24, ZNF382, SMARCA4, GNAS, LRIF1, CHAF1A, ZBED4, SACK1H, ZNF274, TOP1, ZMYM3, CDCA8, SMAD4,
CSNK1A1, CBFA2T3, SSRP1, AGL, SCAI, PRMT5, ABI3BP, RAN, INCENP, EHMT2, CHD4, RPA2, PRKDC, WDR77, NARF, H2BC3, PRR14, CBX5, RCN1
